# GINS complex

Organism: Xenopus laevis
Source: Gene Ontology annotations
Aspect: cellular component
Evidence codes: IEA electronic annotation; IPI physical interaction

A heterotetrameric protein complex that associates with replication origins, where it is required for the initiation of DNA replication, and with replication forks.

Genes annotated directly (3):
- gins1.S (GINS complex subunit 1 (Psf1 homolog) S homeolog): part of, IPI with gins4.L PMID:12730133; IEA
- gins3.L (GINS complex subunit 3 (Psf3 homolog) L homeolog): part of, IPI with gins4.L PMID:12730133
- gins4.L (GINS complex subunit 4 (Sld5 homolog) L homeolog): part of, IPI with gins3.L PMID:12730133; IPI with gins2.L PMID:12730133; IPI with gins1.S PMID:12730133; IEA

Identifier: GO:0000811
Synonyms: Go, Ichi, Ni and San complex
Parent terms: is a DNA replication preinitiation complex; part of nuclear chromosome
